Phenotype: Polyminimyoclonus
Species: Homo sapiens
Database: Human Phenotype Ontology gene annotations
Description: Minipolymyoclonus or polyminimyoclonus is a hyperkinetic movement disorder phenomenology characterized by intermittent, low-amplitude, arrhythmic movements of the hands, commonly of several fingers, with amplitudes just sufficient to produce visible and palpable movements of the joints. It is mostly noticed while the individual is maintaining a posture (commonly outstretched hands) or during action (especially the initial phase of movement).
Identifier: HP:0031986
Synonyms: Minipolymyoclonus
Parent terms: is a Myoclonus

Genes with this phenotype in their diseases (1):
- JAG1 (jagged canonical Notch ligand 1): Charcot-Marie-Tooth disease, axonal, Type 2HH (OMIM:619574, 2/8)
